Organism: Homo sapiens
Source: ChEA3 tissue library, muscle
Content: genes co-expressed with the factor in samples of this tissue

Co-expressed genes (300):
ZNF28, ZNF845, ZNF813, ZNF816, DCAF13, LEPROTL1, NIFK, TMEM167A, ZNF761, TMEM87A, GTF2H1, POC5, ZC2HC1A, CISD2, CASP6, KIAA1586, RBM7, ZIK1, GNL2, ZNF260, CIBAR1, TMCO1, LDAH, TAX1BP1, ZSCAN12,
ZNF486, RPL23AP7, NUDT5, BRIX1, RAB2B, RPGRIP1L, XRN2, PDCL, DNAJB14, ZNF286A, CTTNBP2NL, COMMD2, OBI1, TAF1B, TMA16, TMEM183A, ZNF329, STARD3NL, ZNF702P, THG1L, TRIM59, CDC123, CTDSPL2, TOM1L1, TARS1,
GNAI3, SEPTIN7, DDX50, DDX18, COQ10B, GTF2B, ZUP1, RIOK2, EIF3M, SLC35A5, TOPORS, BCL10, ID2, SRGAP2C, DUSP12, LSM1, ZNF627, SNAPC1, TCEAL8, RBBP9, RNF4, TYW3, RHPN2, FAM32A, ATP10D,
BBS12, MAP9, PARPBP, RFC1, CSNK1G1, PDCD10, SREK1IP1, ZNF616, FANCF, ARL13B, SS18, ZNF525, CFAP97, USP6NL, ZNF184, RNF2, PPIL4, WDR41, ZCCHC7, OSTC, LCA5, TLCD5, RAP1GDS1, ZNF670, CTC-359D24.3,
BUD31, METTL6, SNRPB2, TCEA1, C3orf38, ZBED11, ARPC5, GDI2, ARSK, ZNF613, RDH11, ACTL6A, SPRING1, VPS4B, RAE1, MED8, DNAJC3, MAGOHB, POLR3C, TVP23B, GPATCH11, MTHFD2, CEP78, SLC31A1, ZNF701,
CFAP20, KRABD4, ZNF93, CEP41, RAB11A, ZNF92, HAUS2, ZNF222, FAM91A1, ZNF625, CENPN, ATG12, RSRC1, DDX52, ULBP1, PRPF40A, ZDHHC13, COPB1, NVL, TDG, FRG1, CHMP5, COX7A2L, HAUS1, PMS1,
GSKIP, ADNP2, DERL2, ARFIP1, PELO, ZNF354A, CLP1, ATF6, RWDD2A, SSB, ZNF625-ZNF20, LRRC1, UTP14A, NOL8, RPS27L, POGLUT1, NUP37, STT3A, WRN, ROCK1, STX6, SMARCAD1, MBIP, SLC71A1, DTD2,
ZNF322, NRAS, ERCC8, XRCC5, TIPIN, GCC2, NANP, SLC9A7P1, IFT25, PAFAH1B2, SNX6, POLR1F, AC011043.1, MOB1A, TRNT1, TMEM231, TMOD3, CDC40, BTBD10, IFT20, HSPA13, PPIL3, TEX10, PGM3, NAT1,
PTPN2, ZNF682, EIF5A2, TMEM128, EEF1E1, ZNF230, JKAMP, DUXAP9, DHX9, ZNF610, SLC39A9, CPSF3, RP11-345J4.5, CDC23, RBBP8, SLC30A5, ARL4A, LGALS8, RP11-382A20.3, MESD, UTP6, AP3B1, RPL39L, ORC5, SEC23B,
SSR2, DNAJC8, UTP25, TMED10, ZNF597, MED27, ARL6, SCFD1, PLRG1, TXNDC12, NECAP1, TAF9, ARL3, ZSCAN32, CCNC, PDE10A, CCDC112, SRP72, CANX, CEP170, ALG5, ANKRD42, KIF3A, NIP7, SDAD1,
SUCO, VPS41, HNRNPF, SLC50A1, DHX15, NUDCD1, CEP162, MANEA, SRP54, EML4, ZNF880, NSUN3, RBM4, ZKSCAN7, FSAF1, STK4, MGAT2, PAPSS1, PDCD6, TTC5, DNAAF4, CGAS, DDX10, LRR1, ANKRD49,
IFT52, MRPS31P4, GTF2E2, ZDHHC20, METTL4, EXTL2, BZW1, ZNF624, TMEM209, SRGAP2B, TAF1A, CNPY2, RPL23AP82, PFDN4, POT1, ABI1, ACAP2, TRIT1, PUM3, MTA3, NUDT11, TMEM267, MEX3C, SET, CEP290

Transcription factor: ZNF468 (zinc finger protein 468)
